cobalt ion binding
Rattus norvegicus, Gene Ontology annotations

Binding to a cobalt ion (Co2+).

Identifier: GO:0050897
Synonyms: Co ion binding; cobalt binding
Parent terms: is a transition metal ion binding
Aspect: molecular function
Evidence codes: IDA direct assay; IEA electronic annotation; IMP mutant phenotype; ISO sequence orthology

Genes annotated directly (9):
- Ankle1 (ankyrin repeat and LEM domain containing 1): enables, IEA; ISO
- Rnpep (arginyl aminopeptidase): enables, IDA PMID:17142967
- Slc11a2 (solute carrier family 11 member 2): enables, IDA PMID:9242408
- Nudt16 (nudix hydrolase 16): enables, ISO
- Pml (PML nuclear body scaffold): enables, ISO
- Cpe (carboxypeptidase E): enables, IMP PMID:2822027
- P2rx2 (purinergic receptor P2X 2): enables, IDA PMID:16190872
- Myt1l (myelin transcription factor 1-like): enables, IMP PMID:10606515
- Epas1 (endothelial PAS domain protein 1): enables, IDA PMID:11688986
